sense organ
Homo sapiens, Harmonizome dataset TISSUES Experimental Tissue Protein Expression Evidence Scores

A bodily structure that receives a stimulus (as heat or sound waves) and is affected in such a manner as to initiate a wave of excitation in associated sensory nerve fibers which convey specific impulses to the central nervous system where they are interpreted as corresponding sensations: RECEPTOR. (BRENDA Tissue and Enzyme Source Ontology, BTO_0000202)

Set type: tissue
Association: protein-tissue associations by integrating evidence from experimental studies
Measurement: association by data aggregation

Genes (1533):
LAMB1, RILPL1, C6orf136, DST, NRIP1, SYNE2, SPTBN4, PSMA8, GPI, MACF1, NHERF4, USF2, NCF1, DPEP1, CROCC, SUPT6H, AHNAK, NOSTRIN, CALM2, RPL12, ENO1, RPL18A, NUCKS1, XRCC6, FTL,
KCTD12, TUBA1B, TUBA1A, ALDH3A1, EEF1A1, DCN, RFPL4A, YBX1, HNRNPA1, TPI1, GLUL, LYZ, NACA, RPL7A, YWHAE, RPSA2, PPIA, COL9A1, TF, CRYBA2, CRYBA1, CRYBA4, SNRNP200, HLA-DQA1, ENO2,
COL1A2, PCBP4, RPL37A, SOD1, SERPINA3, RPS24, RPS25, RPS20, TMSB4X, NREP, CLEC4F, PGK1, HNRNPC, HSPG2, CALHM1, OAZ1, EEF1G, EEF1D, RPL8, RPL9, RPL6, RPL4, RPL5, RPL3, RPL7,
LCN1, NOP53, CLTCL1, CRYBB2, CRYBB1, RACK1, FTH1, FLNA, TUBB, DNAH10, PSAP, APP, IGFBP5, H3-3B, H3-3A, ATP5F1A, MARCKS, SPTBN1, CRABP2, APOD, APBA2, ATP5F1B, KRT12, KRT19, KRT18,
HSPB1, PEDS1, HDLBP, PRPF8, NAP1L1, PTGDS, COCH, TIMP3, DDX5, DDX1, ACTB, UBB, UBC, PKM, NONO, AFG3L2, TICAM2, TKT, LY6G5B, CCNI, GSTP1, TTC32, HMGB1, EIF3L, SAE1,
ANXA2, GNB3, UCHL1, COPB2, OTX2, SPARC, CIRBP, PRDX1, R3HDM4, RHOA, TPR, RPL31, COL2A1, EXOC5, ANK2, MYL6, CRYAA, AIPL1, DPYSL3, RASSF2, CMTR1, BFSP1, FN1, RHO, GNAS,
CRYGS, EIF1, RPS3A, OPRPN, HMGN2, CRX, SERPINF1, SPP1, CCT6A, GAPDH, EIF4G2, GNAT1, RPL32, RPL30, ATF4, RPL23A, BSG, OGN, TGFBI, PLEKHB1, CCT3, CCT7, PGAM1, HMGA1, RPL13A,
RPLP2, RPLP1, RPLP0, SQSTM1, SLC25A3, RTN4, DDB1, CLU, ACTG1, NPM1, IMPDH2, PROKR1, RPL41, PDE6G, BCAR1, CRYAB, LDHA, LDHB, CFL1, NDRG1, USH1C, CLTC, RPS11, RPS10, RPS17,
RPS14, RPS18, EIF4A1, VIM, AP2M1, AGL, COL1A1, ARF1, SMARCA5, CKB, HSP90AB1, MIR1244-1, RPL15, RPL17, RPL10, RPL11, RPL13, RPL18, RPL19, LCTL, MYH14, MC1R, C1QL3, PRR4, GSN,
PABPC1, DDX17, LTF, HSP90AA1, HSPA8, SAG, RPS4X, SLC25A6, RPS7, RPS6, RPS5, RPS3, RPS2, RPS9, RPS8, RPSA, RPL21, COL3A1, ADD1, STMN1, AHNAK2, ACTA2, RCVRN, PEA15, TPT1,
MYH9, APLP2, GPX3, EIF4H, RPL10A, ALDOA, FBL, CALM3, CALM1, TAGLN, SEC61A1, DDIT4, BTG1, PSMB4, MTCH1, ODC1, GHITM, MAP1B, ILF3, ILF2, LAMB2, MGP, SAMD4B, TIMP1, XRCC5,
BHMT, OPTC, SERPINB6, HLA-B, RAB6B, GDI2, GDI1, CLUL1, RAPGEF6, SLC25A37, SLC25A39, TUBA1C, ANAPC5, EEF1A2, CALR, NFYC, CCNI2, TLE5, YBX3, NCOA1, IBSP, HSPD1, CTSB, CTSD, UBA1,
USP11, CHCHD2, STRAP, CNBP, YWHAQ, YWHAB, COL9A2, MXRA7, RAN, IFNB1, MAP4, FDFT1, GLO1, LACRT, WBP2, COL6A2, MORF4, NFKB1, TAS2R20, FOS, COMT, AKR1B1, FOXRED2, RPS27, RPS23,
TMBIM6, UBE2G2, PEBP1, CBX5, PFKP, SSR2, OS9, TMED4, TMED2, HNRNPU, HNRNPK, FASN, HNRNPF, CD59, GTF3C5, EEA1, EWSR1, DCAF7, SCD, TMEM69, IGHG1, ITM2B, KLF6, PHGDH, PTGES3,
NRL, TPGS2, CDHR1, HSPA1A, LAPTM4A, LAPTM4B, MTHFD2, PRKCSH, PSMD2, SRCAP, CTNNA1, PTTG1IP, GRINA, B2M, IGFBP3, IGFBP7, IGFBP4, TXNIP, BRD3, MFGE8, MYF5, MYF6, MYOD1, LMNA, FRZB,
KRT5, PHC2, H2AZ1, BAIAP2, PITPNA, NHERF1, CPE, NGFR, FUS, IGHV1-69, KPNA2, KARS1, TMEM59, TRIM28, PPDPF, BAG6, MYL12A, CANX, TBCD, AHCY, TIMP2, HLA-C, FADS1, ROM1, DDX39B,
SHMT2, LTAP1, FSTL1, ATP6V0C, PARP1, EIF3C, EIF3D, PTBP1, BTF3, AKAP8L, FOXO3, EIF3CL, UBR4, TGM2, EIF3H, EIF3E, EIF3F, TMSB15A, RPL35A, THY1, ANGPTL7, PFN1, DDX51, GNB1, RAB7A,
HNRNPUL1, ARL4D, KIF1A, NEUROD1, NEFL, EEF1B2, MSL1, PRDX6, ALDH1A1, RBP3, MICB, SET, WAC, RPL37, COTL1, PHB1, P4HB, C12orf43, ABCA4, MYL9, MYLK, SURF4, ASS1, ATP2A2, ATP1A3,
ATP1A1, HMG20B, RAC1, VCL, VCP, LGALS1, ZFAND5, CHD4, CAP1, TTC3, REPIN1, HSP90B1, BFSP2, CDKN1A, PMEL, ENSA, MAGED1, MAGED2, MON2, HMGN1, CD63, EVL, GANAB, CA12, CD74,
NQO1, TPM3, TPM1, SLC3A2, FSCN1, EIF4G1, TACC2, RPL38, RPL34, GSG1, TSC22D1, CA3, COXFA4, EIF6, HAUS1, MARCKSL1, ARHGEF12, RBM4, RBMX, YWHAZ, SLC20A1, CCT8, CCT4, CCT5, RPL27A,
KHSRP, LRPPRC, FDPS, STAU1, DRAP1, PNISR, PRL, TYRP1, PAX6, CRMP1, CCN2, HADHA, PHB2, MATR3, MCM7, SCARB2, MDH1, SRP14, CAPNS1, KPNB1, RTN3, HUWE1, RAB1A, MLXIP, CELF1,
H1-10, RPS15A, QARS, IFITM3, SERP1, AKAP12, SEPTIN2, YARS1, PDE6B, PDE6A, CD99, TRAP1, COL4A2, COX4I1, UQCRC2, SRSF5, SRSF3, SRSF2, GUK1, GUCA1A, SMPDL3A, RPL36A, SNRPN, SNRPB, E2F3,
EEF2, RLBP1, PYCR1, ATP6AP1, RBBP7, GNAI2, RPS16, RPS15, EIF4A2, TLE1, LTBP3, RAB11B, DHCR24, PARK7, CCNG1, CSDE1, SMARCA4, PA2G4, POLR2E, ANKHD1, SUMO2, CXCL14, STXBP1, RPL14, SAT1,
OXR1, CENPB, MYH11, PPP2R1A, PGD, MIF, CAPRIN1, A2M, FAU, HNRNPA2B1, PCBP2, PCBP1, TLCD3B, MYOC, MYOG, MYO6, STK25, CLSTN1, SERBP1, PPM1G, CP, SRP9, COPE, PMP22, BEST1,
CDC42BPB, CST3, RPS27A, NDUFV1, UNC119, SERPING1, TSPAN7, HNRNPDL, TTR, RPN2, SLC25A5, VDAC2, RPL29, RPL28, RPL27, RPL26, RPL23, RPL22, NEURL1, SF3B2, ADD3, GOT2, DUSP1, MGAT4B, CADM1,
CD300LF, PRRC2A, HBG2, FKBP8, GPX4, SPTAN1, LRRC75A, EIF4B, USP1, ALDOC, CRTAP, NR1D1, ERGIC3, DLGAP4, DDIT3, ATP5F1C, NPC2, BTG2, GGA2, PSMB7, PSMB5, PSMB1, FOXN3, PHAX, SLC17A7,
NBL1, MCL1, FKBP1A, RPL17P9, MAP1A, EPB41L2, PCNP, PPT1, HES1, KLHDC3, HLA-A, CRABP1, ACTN1, BEX3, ACTN4, EZR, SPART, SERF2, ADGRL1, TRMT112, WIF1, KLHL17, LGMN, TPD52L2, SSRP1,
PSMD13, ZFHX3, TRIM8, PFN2, PPA1, NUP62, DPH1, DCC, DCT, HSPA4L, RGS5, RGS2, MRPS6, CD24, NKIRAS2, BCL2L13, ISYNA1, LHX2, SLC38A2, STIP1, NCOA4, ERH, UBA52, NID1, HNRNPA3,
HNRNPA0, CTSK, CTSF, UBA2, IP6K2, ACOT13, RHBDD2, ZNF516, NUDC, SIGLEC14, BASP1, SLC23A2, PLD3, PPIB, CAMSAP1, RBM23, COL9A3, ARL3, SLC4A2, DCTN2, DCTN1, RPS4Y1, MXRA8, TRAK1, ITGB1,
HNRNPR, C1QBP, GOLGB1, HERC2, ANTXR1, MAPT, HK2, HK3, HK1, AARS1, XBP1, KDM2A, TRAPPC1, TUG1, RSF1, HDGF, IGF2, FAM168B, NCAPH2, DYNLL1, GPS1, CARHSP1, SFRP2, TP53I11, COL6A1,
WBP1, DDX24, HSPBP1, MAPK1IP1L, DSP, TRPC4AP, AP2B1, UPF1, ZNF148, MAPK3, MAPK1, ANP32B, ANP32A, DAB2, NASP, AUP1, LIMCH1, RPS28, RPS29, CHMP1A, NBAS, CGB7, APBB1, WDR6, WDR1,
COX6A1, ATP6V1E1, PRMT2, CBX7, CBX3, CBX1, ZNF875, PFKM, PFKL, SSR1, OXA1L, CHURC1, MBP, CKAP4, TMEM50A, TMED9, HNRNPM, HNRNPD, TADA3, HKDC1, HIPK2, CTBP1, GAR1, GART, GARS1,
SERINC1, OTUB1, SCRN1, OAZ2, FEN1, ACO2, ITM2C, ITM2A, CAMK2G, WDR45, MKRN1, ACO1, RTBDN, EPRS1, PCP4, DHX15, GET4, CRTAC1, MAT2A, ARR3, FHL1, PIH1D1, S100A10, MAMDC2, BSCL2,
SV2B, MT2A, PSMD4, PSMD1, PSMD3, COPS7B, DKK3, YEATS2, HDAC5, PI4KAP2, CTNNA2, CTNNA3, ATIC, SYNM, RSL1D1, POLE3, COL18A1, NMT1, UBE2L6, UBE2L3, PREX1, DHX9, LRPAP1, CNTF, KERA,
AP2A1, AP2A2, RRP7A, BRD2, SRRM1, OGDH, GTF2F1, H3-5, CUX1, CSNK1A1, BIN1, ICMT, CITED2, FOXH1, KRT8, TFAP2A, TFAP2B, CHMP2B, H2AZ2, H2AX, MACROH2A1, YTHDF2, UBE2D3, LGALS3BP, TRIP6,
DHPS, ECE1, ACADVL, LMNB2, LMNB1, HS3ST1, TTYH2, ATP5PO, TM9SF3, ARIH2, COL11A1, ALDH1L1, CLK1, RORA, HSPB8, ACLY, MGST3, VAPA, ACTR1B, ACTR1A, PRPF6, PIP4K2B, PMEPA1, TMSB10, AGRN,
ZNF385A, ATXN10, MYL12B, TMPO, NAP1L6P, FAM120A, USO1, ANKRD36, AK2, TULP1, SKP1, USP22, ARHGEF9, SLC7A5, IPO5, FADS2, RAD21, FUT8, SF1, PAFAH1B1, NOP56, MGAT1, UBAP2L, JUN, NPAS2,
AKR1A1, SEZ6L2, DAZAP2, UBIAD1, URGCP, OGA, ATP6V0B, COL5A1, ALDH2, EIF3G, CD81, BNIP3L, NCAM1, ARL6IP5, ARL6IP4, ARL6IP1, SEC31A, PRKAR1A, NIPSNAP1, FAM182B, VOPP1, MYCN, NDFIP1, UQCRH, UQCRB,
GPNMB, PSMA2, PSMA7, AGPAT3, AGPAT1, CCNY, SDHA, CAPZB, TOMM7, HMGB2, EIF3I, EIF3A, EIF3B, RALY, CHCHD2P9, DNAJB1, DNAJB6, GRSF1, PPP1R3F, INPP5K, ANXA5, ANXA6, PYGB, BAMBI, PMS2,
GCN1, BCAP31, VPS35, PXN, TARDBP, GATC, DNAH8, GNB2, CALD1, BPTF, FLNB, FLNC, NPEPPS, EFEMP1, APLP1, HNRNPH1, HNRNPH3, PAIP2, TCF12, SGIP1, PRCC, ZNF395, CLECL1, NSFL1C, SNX17,
CTDSP2, EIF4EBP2, SPINT4, HAX1, IQSEC1, XPO1, TCF4, PRDX5, PRDX2, CSNK2B, SMARCB1, CEBPD, RBP1, SELENOH, RHOC, HIGD1A, ESD, PABPN1, POLR1D, NR2F2, DHRS7, ECHS1, ENG, SUGP2, TMED10,
SETD5, IGHA1, RBFOX2, TLN1, PITRM1, RNASE1, RNASE9, SDC3, SNRNP70, NUMA1, IDH3B, FLOT1, BSDC1, ANKH, SSH1, DHX30, CABIN1, RPP25, BOLA2, NDUFB8, NDUFB4, RBM39, RBM38, TP53INP2, UGGT1,
SPAG9, GABARAP, MANF, HIC1, CIZ1, RAD50, ILRUN, RNF31, SPTB, YME1L1, GORASP2, ATP5MC3, ATP5MC2, PSMF1, SYNGR1, UBE2Q1, GRN, RNF114, ATP1A2, DPYSL2, MLF2, LARP4B, CLCN7, DNAJA1, ZFP36L1,
ADH5, HLA-DRB1, U2SURP, STOML2, DAXX, PLEKHM2, GDE1, NAPB, NAPA, LARP1, CDKN1C, S100A4, S100A6, TCFL5, COPZ1, RUVBL1, RUVBL2, PHEX, LUM, KIF23, TFRC, CCDC39, SGTA, TRIM41, MTHFR,
PDE4DIP, DDOST, EFTUD2, PLP1, MCC, NISCH, CPB2, WWTR1, PKN1, CSNK1D, ISCU, SREBF2, SREBF1, WSB1, RGPD4, SPNS1, RAB23, SHISA5, COX11, TPM2, FBXW7, ETFB, PERP, PNRC1, CAMK1D,
VARS1, MGARP, TDRD7, CD151, ADRM1, RPL39, RPL35, ATF5, PLPP3, SDF4, BHLHE40, SARS1, HERPUD1, TRA2B, TSC22D3, CYP1B1, IARS1, POSTN, NDUFA5, EIF5, ANKRD10, KRTAP4-12, CSE1L, RBM6, CAD,
HEXA, FBLN1, VAMP2, VAMP8, LIM2, FBXO7, FLII, NPRL3, PLXNB2, MFAP4, SNAP25, LITAF, CCT2, ASPH, WNK1, ATN1, ACIN1, ATP1B2, ATP1B3, SELENOW, MLEC, EML6, CNN3, APEX1, KMT2E,
AP3D1, GFAP, FAM215A, NUDT5, LARS1, MEF2D, EPHX1, ARHGAP35, PEX19, CALN1, MATK, NUP210L, HADHB, AFAP1, PSMC2, PSMC3, PSMC5, MARCHF6, SAP30L, LUC7L3, NME8, ATG13, MCM5, MCM2, RNF167,
NF1, AZGP1, DYNC1H1, PZP, LAMC1, MTSS2, MDH2, AKT1, AKT3, C4A, PDLIM7, PDLIM1, C11orf58, BACE1, PKP4, ATXN7L3, SUZ12, TMEM248, TMEM245, SON, NECTIN2, PDIA6, PDIA4, PDIA3, PDIA2,
CD164, CXXC5, PGAM4, PRELP, TXNDC5, PRMT1, RBPJ, GCDH, FLYWCH1, JUND, CELF2, EPAS1, INPPL1, LMAN1, LMAN2, PRPF31, SNORA29, ZNF207, IDH2, CUTA, RNH1, ARFGAP2, PAICS, AKAP13, TERF2IP,
JTB, ZNF503, IMMT, SLC6A8, MAPRE1, NR1H2, ENAH, SEPTIN9, SEPTIN8, SEPTIN7, ALDH7A1, SARAF, KDELR1, ST13, CSRP1, ATP6V1D, ATP6V1A, ALB, NFE2L1, MLLT11, SOX4, TGOLN2, CD9, ENPP2, PTMS,
RAD23A, SERPINH1, RNF10, CFAP144, COL4A1, ATP6V0E1, SIX1, SIX3, UQCRC1, RETSAT, KHDRBS1, GJA1, TMEM14C, SMOC2, TUFM, PSMA6, NDRG2, NDRG4, SRSF1, CISD3, SF3B3, EIF2AK1, PUF60, SAP18, PTOV1,
DNAJC5, RNF150, RNF157, CDK5RAP3, BAD, ATP6V1B2, NUCLEOLIN, GUCA1B, ARHGDIA, VPS4A, SZRD1, NDUFS2, NDUFS4, NDUFS5, NDUFS8, CLTA, PCOLCE, RS1, LIPG, GAGE2E, COX7A2, RBBP4, CAPN10, COX7C, IL1RAPL1,
MPRIP, SYNJ1, SYNJ2, LRFN4, TMEM98, RPS13, RPS12, RPS19, PTPRF, PTPRA, MAP1LC3B, C5orf58, MBD1, SLC25A12, RAB11A, MRFAP1, IRF7, ZBTB17, RDX, POLR2J3, DAP, LRP10, BBS1, MEG3, MAZ,
ERI3, HMCN2, ARF3, ARF4, CD44, SUB1, ARGLU1, CUL3, MRPL9, MAPKAP1, APMAP, TMSB4XP8, SLF2, PTP4A2, GRB2, POLR2A, WASHC1, SGK1, CDK4, RERE, PRKCA, MORF4L2, TBL1XR1, NSF, UBXN6,
UBXN1, SMCHD1, BAZ2A, MYH10, IVNS1ABP, MIP, ADAR, SF3A1, FAM223B, RANBP6, TMEM9, SLC9A2, C19orf48P, MARS1, SPARCL1, SLC12A5, TUBB2A, NELFCD, LENG8, ATP5PB, GABARAPL1, GABARAPL2, PSME3, TAGLN2, S100B,
GSS, ATP2B4, ID3, ID1, CPAMD8, RRBP1, SH2B1, NLK, ST3GAL3, BCKDHA, TMEM178A, RBM42, ADI1, C3, CS, AP3B1, AP3B2, PPP1CB, PPP1CC, PPP1CA, ZYX, NUCB1, SOCS2, PPP2CA, PPP2CB,
PTN, ABHD12, NGRN, ARPC3, ITPR2, ITPR1, PGRMC1, HSBP1, MGLL, MSH6, COPA, SFPQ, NPIPB3, LGSN, COX8A, FOXK2, TNPO1, PCDHGC3, SRGAP2, SMC3, CNTN1, TXNRD1, MCM3, FAM107A, KIFAP3,
ATP6V1G1, CYCS, DDX3X, GPX1, CBS, ANAPC16, MRPS35, RTL8C, GPM6A, GPM6B, CCND1, FH, LAMA5, TRIOBP, DYNLRB1, ABR, MAGI1, IMPG2, OCLN, CYC1, TSPAN3, DSTN, NNAT, PDCD6IP, HSPA5,
HSPA9, DAP3, SHROOM3, RPN1, PRELID3B, PAPOLA, SLC25A1, IARS2, USP48, VDAC3, VDAC1, RPL24, TPP2, ANO2, GTF2I, SLC1A5, SLC1A3, NOMO2, MTFP1, SLC2A1, SF3B5, SF3B1, MCRIP2, ADD2, IK,
OTOR, SCAND2P, STMN2, TECR, UFL1, TMEM106C, CNP, SUMO3, HTRA1, BZW1, UBE4B, CAPN1, PRRC2C, TBC1D3P2, PHIP, RAX2, FKBP4, SNU13, AK5, TUBGCP2, YIPF3, SDR39U1, SND1, USP7, BLCAP,
MYO5B, COA8, SNHG32, ATRN, NFIC, SELENOK, GNGT1, CAVIN1
